Gene list: KMRC3
Species: Homo sapiens
Database: Harmonizome dataset CCLE Cell Line Gene CNV Profiles
Description: cell line derived from kidney (Cancer Cell Line Encyclopedia)
Set type: cell line
Association: gene-cell line associations by copy number variation of gene across cell lines
Measurement: copy number variation by microarray

High copy number (151):
TTC7B, OCLN, PPWD1, CENPK, RGS7BP, SREK1, KGD4, SREK1IP1, RNF180, LOC100303749, TRIM23, TRAPPC13, CENPH, CCNB1, SLC30A5, PIK3R1, HTR1A, SHISAL2B, CCDC125, TAF9, RAD17, SGTB, CDK7, ADAMTS6, DIMT1,
CWC27, LRRC70, NLN, CD180, CLEC18B, ERBIN, KIF2A, IPO11, MARVELD2, TENT2, CMYA5, BDP1, ZBED3, AGGF1, SNORA47, CRHBP, ZNF366, SNORD138, COX7C, ENC1, MTX3, THBS4, JMY, HOMER1, SMIM15,
SLF1, OTP, F2R, NCRUPAR, S100Z, F2RL2, TBCA, SCAMP1, MCCC2, LHFPL2, PMCHL2, MIR4803, MAP1B, PTCD2, MRPS27, MIR4804, TNPO1, ZBED3-AS1, FAM81B, SCARNA18, MIR3977, TMEM167A, XRCC4, BTF3, FOXD1,
NSA2, GFM2, POU5F2, ERCC8, RFESD, GPR150, ATG10, SERINC5, BHMT2, MIR5003, BHMT, MIR2277, POLK, POC5, TMEM171, WDR41, ZCCHC9, PDE8B, F2RL1, NBPF22P, RPS23, NR2F1, LINC01554, GLRX, RHOBTB3,
SPATA9, ANKRD34B, ZFYVE16, FAM151B, CRSP8P, PART1, LOC644936, ACOT12, NR2F1-AS1, HAPLN1, VCAN, UTP15, ANKRA2, ERAP2, LINC03122, GCNT4, TMEM174, CAST, ERAP1, FAM169A, ARSK, OR52E8, POLR3G, MBLAC2, LYSMD3,
RIOK2, ARRDC3, ARRDC3-AS1, LIX1, DMGDH, MIR3660, AP3B1, ARSB, RASGRF2, ELL2, DHFR, MTRNR2L2, CARTPT, SKIC3, MIR9-2, ELOVL7, ATP6AP1L, MIR4280, CCNH, RASA1, TMEM161B-DT, TMEM161B, LNPEP, CETN3, PCSK1,
ZSWIM6

Low copy number (472):
LOC441601, KLHL24, SNAPC1, OBI1, RBMS3, SMCO4, LINC01060, KAZN, RPL23AP82, ITPR1, EPHB1, SLCO1B1, NAALADL2, TRIM48, RIMKLA, PPCS, ZMYND12, DACH2, ELOVL1, CDC20, MED8, MPL, HYI, PPIH, ARTN,
YBX1, C1orf50, P3H1, CLDN19, LOC100129924, SVBP, ERMAP, TRIM49C, GUCA2B, DMAP1, TMEM125, CFAP57, C1orf210, TIE1, CFAP144, EBNA1BP2, SLC6A9, CCDC24, SZT2, B4GALT2, ATP6V0B, KDM4A-AS1, KDM4A, ZNF691, CCDC30,
FUT2, DPH2, TMCO2, RLF, CAP1, MFSD2A, GUCA2A, TMEM53, KIF2C, UROD, MIR5584, MUTYH, HPDL, TOE1, LINC01144, CCDC163, AKR1A1, PRDX1, MMACHC, HECTD3, SNORD38B, SNORD38A, RPS8, SNORD46, SNORD55,
BEST4, DYNLT4, BTBD19, PLK3, EIF2B3, TM2D1, MIR4711, ST3GAL3, CYP2J2, IPO13, MTF1, YRDC, C1orf122, MANEAL, PPT1, ZMPSTE24, COL9A2, EDN2, CTPS1, SLFNL1, SLFNL1-AS1, CITED4, SCMH1, ZFP69B, ZNF684,
BMP8A, SNORA55, HEYL, MYCL, TRIT1, CCDC17, NASP, RPS15AP10, TMEM69, GPBP1L1, KLHL27, NDUFS5, PRKAA2, EXO5, KNCN, MKNK1-AS1, TACSTD2, SNTG1, NSUN4, FAAH, UQCRH, TSPAN1, LRRC41, LURAP1, POMGNT1,
PLPP3, DLEU2L, ALG6, FOXD3, USP1, MIR5581, SNIP1, GNL2, DNALI1, RSPO1, KLF17, MEAF6, EPHA10, SLC2A1-DT, CDCA8, AIRIM, L1TD1, ARMH1, PABPC4, SLC2A1, FHL3, UTP11, POU3F1, SF3A3, INPP5B,
MIR30E, MIR30C1, NFYC-AS1, KCNQ4, SMAP2, MACF1, PPIE, NT5C1A, MIR4426, TMEM61, LOC100507634, MIR4422, C8B, ATPAF1, TEX38, EFCAB14-AS1, MOB3C, MKNK1, ZC3H12A, MYSM1, DMBX1, RAD54L, CYP4Z2P, CYP4B1, CYP4A11,
TAL1, PDZK1IP1, CYP4Z1, FOXD2-AS1, FOXE3, FOXD2, CMPK1, ITGB3BP, RHBDL2, PPIEL, MIR4794, RPE65, DEPDC1, FOXJ3, ATG4C, ANGPTL3, DLGAP3, ZMYM1, ZMYM6, PTCH2, ANKRD13C-DT, CTH, MYCBP, RRAGC, GJA9-MYCBP,
GJA9, HOOK1, C1orf87, GJA4, GJB3, GJB5, GJB4, PTPRF, SKINT1L, MIR1262, SFPQ, LINC00654, MIR3659, LINC01343, ZFP69, FAM151A, RIMS3, CSF3R, OSCP1, MRPS15, BSND, MNMIP1, EVA1B, STK40, FYB2,
SRSF11, ANKRD13C, JUN, TTC4, LITATS1, EFCAB14, LINC00853, CYP4A22, EFCAB7, SERBP1, IL12RB2, ZFYVE9, KTI12, BTF3L4, ORC1, PRPF38A, CC2D1B, COA7, SHISAL2A, GPX7, TUT4, ADPRS, COL8A2, C1orf216, MIR101-1,
MIR3671, CLSPN, NCDN, MAP7D1, ZRANB2-DT, ECHDC2, ZYG11A, TMEM35B, LOC653160, SMIM12, PGM1, AGO1, JUN-DT, LOC440040, GADD45A, DIRAS3, IL23R, MIR3117, INSL5, ZMYM4, NFYC, HPCAL4, BMP8B, MAST2, THRAP3,
MROH7, USP24, MIR4255, OXCT2, C8A, PIN1P1, LRRC40, MROH7-TTC4, TEKT2, MIR761, RAB3B, TXNDC12, CZIB, CPT2, MAGOH, ZRANB2, MIR186, TFAP2E, PSMB2, DOCK7, LINC00466, TRAPPC3, TESK2, ZSWIM5, DYNLT5,
GNG12, C1orf141, DNAI4, DIO1, MIR4781, TMEM59, KIAA0319L, IFT25, LDLRAD1, YIPF1, CYB5R5, TCEANC2, MRPL37, LRRC42, SLC25A3P1, DMRTB1, LSM10, TTC22, MIR5095, PHC2, MIR3605, ZNF362, OMA1, ZSCAN20, FAM86C2P,
RNF11, LOC100507564, PODN, ZYG11B, ZRANB2-AS1, GRM5, AGO3, AK4, DMRTA2, AGO4, SLC5A9, SLC35D1, TRIM62, AK2, AZIN2, HPCA, TMEM54, SGIP1, MIER1, NDC1, HMGB4, HSD52, TTC39A, OSBPL9, UBE2U,
RAVER2, MIR548A2, ERI3, RNF220, CD109, EEF1A1, SLC17A5, SLC25A51P1, S100PBP, RNF19B, FNDC5, LRP8, CDCP2, CSMD2-AS1, PCSK9, PARS2, FAAHP1, CYP4X1, NRDC, PIK3R3, CACHD1, CGAS, KHDC3L, DDX43, OOEP,
MTO1, NHSL3, GRIK3, YARS1, SSBP3, EPS15, STIL, DPPA5, KHDC1, TSLIG1, RBBP4, LRRC7, ZBTB8B, SCP2, KHDC1L, SYNC, MIR4282, MIR30A, NFIA, MIR30C2, OGFRL1, TSSK3, FAM229A, BSDC1, AKIRIN1,
ROR1, ZBTB8A, FAM135A, SDHAF4, ELAVL4, TINAGL1, LINC00472, LMBRD1, FAM167B, HDAC1, MARCKSL1, LINC01226, PEF1, FABP3, LOC100190986, NPIPB3, KCNQ5-AS1, BEND5, HCRTR1, DCDC2B, MTMR9LP, EIF3I, CCDC28B, IQCC, TMEM234,
COL12A1, COX7A2, LOC100506804, LCK, SPATA6, C1orf185, SERINC2, DNAJC6, ZCCHC17, SNRNP40, MIR4254, TMEM39B, NKAIN1, PTP4A2, SMAP1, TXLNA, COL9A1, COL16A1, CDC50A, DHCR24, TRABD2B, KHDRBS1, SPOCD1, KPNA6, SENP6,
SMG1P3, ADGRB2, FGGY, PTGER3, PATJ, ADAMTS19, KANK4, CIMAP2, HIVEP3, HTR1B, MECR, FILIP1, SNORD103C, PUM1, MYO6, SDC3, IMPG1, TMEM200B, SNORD103A, SNORD103B, SLC1A7, B3GAT2
